Polydatin
Homo sapiens, Probes & Drugs

Targets (11):
- ADRA1A (adrenoceptor alpha 1A): cellular pActivity 4.72
- AKR1B1 (aldo-keto reductase family 1 member B): biochemical pActivity 4.0
- G6PD (glucose-6-phosphate dehydrogenase): biochemical pActivity 4.13
- GAA (alpha glucosidase): biochemical pActivity 4.45
- KDM4E (lysine demethylase 4E): biochemical pActivity 4.5
- MAPK1 (mitogen-activated protein kinase 1): biochemical pActivity 4.55
- MAPT (microtubule associated protein tau): biochemical pActivity 4.4
- PKM (pyruvate kinase M1/2): inhibitor
- POLB (DNA polymerase beta): biochemical pActivity 4.7
- PTGS1 (prostaglandin-endoperoxide synthase 1): biochemical pActivity 5.36
- PTGS2 (prostaglandin-endoperoxide synthase 2): biochemical pActivity 5.51
